esotropia
Homo sapiens, Harmonizome dataset HPO Gene-Disease Associations

Esotropia is a strabismus in which the eye turns inward toward the nose. (Human Disease Ontology, DOID_9840)

Link: http://compbio.charite.de/hpoweb/showterm?id=HP:0000565
Set type: phenotype
Association: gene-phenotype associations by mapping disease genes to disease phenotypes
Measurement: association by data aggregation

Genes (32):
- ADAT3 (adenosine deaminase tRNA specific 3)
- ADGRG1 (adhesion G protein-coupled receptor G1)
- AHDC1 (AT-hook DNA binding motif containing 1)
- ARHGAP31 (Rho GTPase activating protein 31)
- ATOH7 (atonal bHLH transcription factor 7)
- B3GAT3 (beta-1,3-glucuronyltransferase 3)
- CHMP1A (charged multivesicular body protein 1A)
- CLP1 (cleavage factor polyribonucleotide kinase subunit 1)
- COG8 (component of oligomeric golgi complex 8)
- COL11A1 (collagen type XI alpha 1 chain)
- CRB1 (crumbs cell polarity complex component 1)
- GBA1 (glucosylceramidase beta 1)
- GLRB (glycine receptor beta)
- GRM1 (glutamate metabotropic receptor 1)
- HMGB3 (high mobility group box 3)
- HOXB1 (homeobox B1)
- KIF21A (kinesin family member 21A)
- MAGEL2 (MAGE family member L2)
- MBD5 (methyl-CpG binding domain protein 5)
- NDN (necdin, MAGE family member)
- NEXMIF (neurite extension and migration factor)
- PEX5 (peroxisomal biogenesis factor 5)
- PMM2 (phosphomannomutase 2)
- SEC23A (SEC23 homolog A, COPII component)
- SLC38A8 (solute carrier family 38 member 8)
- SNRPN (small nuclear ribonucleoprotein polypeptide N)
- SOBP (sine oculis binding protein homolog)
- SOST (sclerostin)
- TBX1 (T-box transcription factor 1)
- TMEM216 (transmembrane protein 216)
- ZEB2 (zinc finger E-box binding homeobox 2)
- ZNF592 (zinc finger protein 592)
